Compound: CEPHARANTHINE
Species: Homo sapiens
Database: DSigDB
Evidence: PubChem bioassay activity

Targets (9):
- APAF1 (apoptotic peptidase activating factor 1)
- MITF (melanocyte inducing transcription factor)
- ATXN2 (ataxin 2): Potency 19.9526 uM
- MDM4 (MDM4 regulator of p53)
- IDH1 (isocitrate dehydrogenase (NADP(+)) 1): Potency 16.3601 uM
- EHMT2 (euchromatic histone lysine methyltransferase 2): Potency 11.2202 uM
- MDM2 (MDM2 proto-oncogene)
- DRD1 (dopamine receptor D1)
- TDP1 (tyrosyl-DNA phosphodiesterase 1): Potency 5.8048 uM; Potency 6.5131 uM; Potency 23.715 uM
